# alpha-1,4-glucosidase activity

Organism: Aspergillus nidulans FGSC A4
Source: Gene Ontology annotations
Aspect: molecular function
Evidence codes: IBA biological aspect of ancestor; IDA direct assay; IEA electronic annotation

Catalysis of the hydrolysis of terminal, non-reducing alpha-(1->4)-linked alpha-D-glucose residues with release of alpha-D-glucose.

Genes annotated directly (3):
- agdC (protein agdE): enables, IDA PMID:16844780; IEA
- ANIA_10420 (glycoside hydrolase family 13 protein): enables, IBA; IEA
- ANIA_04843 (oligo-1,6-glucosidase agdG): enables, IBA; IEA

Genes annotated directly: enables, IEA (5):
ANIA_02017, ANIA_03504, ANIA_08953, ANIA_10935, ANIA_11054

Identifier: GO:0004558
Parent terms: is a alpha-glucosidase activity
